embryonic cell physiology variant
Caenorhabditis elegans, WormEnrichr library Phenotype GeneRIF Predicted zscore

Set type: genes predicted for the term from their co-expression with genes already linked to it

Genes (200):
AH9.3 aly-3 ani-1 apc-11 arf-1 ari-1.2 arrd-1 asd-1 ash-2 attf-2 atz-1 B0285.3 bath-9 bet-2 bir-1 bra-1 brc-1 bub-3 bud-31 C01G6.3 C02B10.4 C05D9.7 C06E1.1 C06E2.5 C07D10.5
C08B11.9 C09G4.4 C16C10.4 C35E7.5 C36B1.14 C39B5.2 C40A11.2 C40A11.4 C41D11.9 capg-1 ccep-97 cdk-1 cdk-4 cdl-1 cdt-1 cec-4 cec-5 cec-8 ced-9 ceh-86 chdp-1 cht-1 citk-1 cks-1 crn-1
cya-1 cyb-1 cyk-4 D1046.18 D2089.8 dhhc-1 die-1 dnj-23 dpff-1 dpy-30 dscc-1 dsh-2 E02D9.1 EEED8.15 efl-1 elb-1 elof-1 epg-2 erh-2 F12F6.1 F13A7.14 F22B5.10 F27C1.4 F33E2.5 F33H2.3
F36D3.1 F48F7.6 F52D10.2 F53H1.4 F54D5.5 F59E12.1 fbxc-51 fzy-1 gfl-1 gpr-2 ham-3 hcp-6 hda-3 hel-1 hil-3 his-24 hlh-2 hmg-1.1 hmg-1.2 hmg-11 hpl-2 hrpa-1 hrpf-2 htz-1 icp-1
inx-2 inx-3 isw-1 jhdm-1 K04G7.1 K05C4.7 K12H6.6 kbp-2 kle-2 knl-3 let-418 lido-9 lin-35 lin-37 lin-54 lin-65 lmp-1 lnp-1 lsd-1 lsy-2 lsy-22 M02D8.3 mag-1 mcm-7 mdf-2
mdt-18 memb-1 mig-14 mis-12 mrg-1 ndc-80 nono-1 nova-1 nrd-1 nrde-3 pabp-2 par-2 pbrm-1 pcn-1 pen-2 pig-1 pola-1 pot-1 pri-1 R11G1.7 rfc-3 rif-1.1 rnp-2 rnp-3 rnp-6
rpa-2 rpb-7 rsp-2 rsp-4 rsp-6 rtfo-1 sam-4 sas-5 scc-1 sdc-1 set-1 set-10 sex-1 skr-21 smo-1 snfc-5 snr-3 snrp-3 sorf-1 spdl-1 swan-1 swsn-1 swsn-2.2 swsn-4 swsn-6
swsn-7 swsn-9 sys-1 T05H10.4 T05H4.11 T07F10.3 T19H12.2 T23C6.4 T24B8.3 tba-1 tipn-1 top-1 tost-1 ubc-3 unc-37 ung-1 Y4C6B.1 Y69A2AR.28 Y82E9BR.1 Y82E9BR.17 zen-4 ZK1053.4 ZK484.3 ZK930.6 ztf-29
